Idiopathic bronchiectasis
Homo sapiens, Enrichr library DisGeNET

Set type: genes associated with a disease
Resource: https://www.disgenet.org

Genes (15):
- SEC14L2 (SEC14 like lipid binding 2)
- HLA-C (major histocompatibility complex, class I, C)
- TAP1 (transporter 1, ATP binding cassette subfamily B member)
- TAP2 (transporter 2, ATP binding cassette subfamily B member)
- RSPH1 (radial spoke head component 1)
- SLC26A9 (solute carrier family 26 member 9)
- KIR3DL2 (killer cell immunoglobulin like receptor, three Ig domains and long cytoplasmic tail 2)
- FLNB (filamin B)
- SCNN1G (sodium channel epithelial 1 subunit gamma)
- USO1 (USO1 vesicle transport factor)
- SCNN1A (sodium channel epithelial 1 subunit alpha)
- SCNN1B (sodium channel epithelial 1 subunit beta)
- HLA-DRB1 (major histocompatibility complex, class II, DR beta 1)
- NXF1 (nuclear RNA export factor 1)
- CFTR (CF transmembrane conductance regulator)
